AFEGOSTAT
Homo sapiens, Probes & Drugs

Targets (7):
- PYGM (glycogen phosphorylase, muscle associated): biochemical pActivity 5.92
- CBG-1: biochemical pActivity 8.15
- GBA1 (glucosylceramidase beta 1): inhibitor, stabiliser; biochemical pActivity 7.2; cellular pActivity 6.41; drug target
- LCT (lactase): biochemical pActivity 6.92
- GLB1 (galactosidase beta 1): biochemical pActivity 5.44
- GBA2 (glucosylceramidase beta 2): biochemical pActivity 7.7
- PYGL (glycogen phosphorylase L): biochemical pActivity 6.16
